GO term: magnesium ion binding
Species: Xenopus tropicalis
Database: Gene Ontology annotations
Description: Binding to a magnesium (Mg) ion.
Identifier: GO:0000287
Synonyms: magnesium binding; Mg binding
Parent terms: is a metal ion binding
Aspect: molecular function
Evidence codes: IBA biological aspect of ancestor; IEA electronic annotation; ISS sequence or structural similarity

Genes annotated directly (3):
- cib2 (calcium and integrin binding family member 2): enables, IEA; IBA
- dut (deoxyuridine triphosphatase): enables, IEA; IBA
- fen1 (flap structure-specific endonuclease 1): enables, IEA; IBA

Genes annotated directly: enables, ISS (7):
- adprs (ADP-ribosylserine hydrolase)
- cdc123 (cell division cycle 123)
- fignl1 (fidgetin-like 1)
- nlk.2 (nemo-like kinase, gene 2)
- ran (RAN, member RAS oncogene family)
- rhot2 (ras homolog family member T2)
- tesc (tescalcin)

Genes annotated directly: enables, IEA (82):
aasdhppt, abl1, abl2, adprh, adss1, adss2, atp10a, atp10b, atp10d, atp11a, atp11b, atp11c, atp8a1, atp8a2, atp8b1, atp8b3, atp8b4, atp9a, atp9b, comt, comt.2, dctpp1, dis3l2, eno1, eno3,
eno4, enoph1, farsb, gss, gtpbp10, hacl1, hacl2, idh1, idh2, idh3a, idh3b, idh3g, irak4, itpk1, LOC100135405, LOC493544, map2k7, map3k20, map3k7, mast1, mast2, mast3, mast4, mtg2, nt5c1a,
nt5c3a, nt5c3b, nudt7, pgm1, pgm2, pgm3, pgm5, pklr, pkm, ppa1, ppa2, ppm1a, ppm1b, prps1, prps2, prpsap1, prpsap2, rnaseh1, rps6ka1, rps6ka2, rps6ka3, rps6ka4, rps6ka5, rps6ka6, srpk3,
sucla2, suclg2, thg1l, wee1, wee2, XB5961849, XB994119

Genes annotated directly: enables, IBA (9):
- cib1 (calcium and integrin binding 1)
- cib3 (calcium and integrin binding family member 3)
- enosf1 (enolase superfamily member 1)
- ephx2 (epoxide hydrolase 2, cytoplasmic)
- hprt1 (hypoxanthine phosphoribosyltransferase 1)
- LOC101734301 (flap endonuclease 1)
- psph (phosphoserine phosphatase)
- srr (serine racemase)
- thtpa (thiamine triphosphatase)
